Organism: Mus musculus
Source: miEAA, GO Annotations indirect mature

microRNAs (18):
- mmu-miR-124-3p
- mmu-miR-125b-1-3p
- mmu-miR-1264-3p
- mmu-miR-133a-3p
- mmu-miR-149-5p
- mmu-miR-15a-5p
- mmu-miR-17-5p
- mmu-miR-181a-5p
- mmu-miR-1930-5p
- mmu-miR-1a-3p
- mmu-miR-26a-5p
- mmu-miR-301b-3p
- mmu-miR-3105-5p
- mmu-miR-330-5p
- mmu-miR-335-3p
- mmu-miR-340-5p
- mmu-miR-425-5p
- mmu-miR-9-5p

microRNA set: heart contraction (GO:0060047)
